HLF (HLF transcription factor, PAR bZIP family member)
Homo sapiens, ChEA3 tissue library, retina

Content: genes co-expressed with the factor in samples of this tissue

Co-expressed genes (300):
DRD1, SYNGR1, GRK7, HPCAL4, SLC12A5, NSF, DNAJC6, MEF2C, AMIGO1, NTRK2, ALDOC, NEBL, PACSIN1, DYNC1I1, WIF1, MTUS1, LRTM1, SNAP25, ADD1, ATP8A2, ARR3, GAD1, SPOCK2, SLC6A6, CPEB3,
SCAMP5, SLC24A4, GNB5, CAMK1D, SLC60A1, PPP1R3F, ELMOD1, OXR1, RP5-1187M17.10, DNM3, GRM1, GUCA1A, UNC13C, PCSK2, DOK6, FMN1, SYNPR, CDS1, SLC24A1, KCND3, GABRG2, PAIP2B, SYNDIG1L, NAPB, HCN1,
KRT222, CNKSR2, TAFA3, NXPH3, KCNB1, LRIT1, GABRR1, RP1L1, RGS9BP, SPHKAP, GPR158, DSCAML1, CPNE6, KIAA0513, GNAT1, GRK1, LGALSL, GABARAPL1, SLC24A2, SLC6A1, NEURL1, PLA2G4C, GUCA1C, GABRA1, GUCY2D,
ATXN1, DGKE, SLC8A3, AMPH, CABP4, PDE6G, PDE6B, PRPH2, LRIT2, SLC32A1, PTPRN, UBE2QL1, GNAZ, CIPC, MOAP1, SEPTIN4, OPN1LW, GUCY1B1, VOPP1, NDNF, GABRG1, REEP2, RCAN2, RGS9, RTN4RL1,
MAPK4, PRR35, NRL, GAREM1, EGF, ABCD2, PNMA8B, DLGAP2, GRIK1, TMEM215, TJP2, CARTPT, OPN1MW3, ROM1, VPS37A, CDS2, CBX7, SPOCK3, OSBP2, MAK, TULP1, EPHB6, EFR3A, ANO2, PPP2R2B,
JPH3, KLHL8, PCBP3, FRMPD2, SEMA3E, ZNF483, USH2A, DDC, CLCN4, CACNB2, ENO2, TMCC2, FGF12, SAMD8, LNP1, FRMPD1, IMPG1, RS1, CNGA1, SCG2, PLCD4, PRCD, KCNJ14, SYP, STK35,
TMEM132C, LHFPL4, CA2, LIX1, ZC3H6, MCUR1, CAMTA1, CNGB1, GPR179, PDE6C, AGT, RDH12, PCDH15, DIRAS2, PDE6A, JAKMIP1, USH1C, TULP4, PLEKHB1, WSCD2, HIPK1, BCL2L13, TRDN, MXRA7, KCNH5,
ARL3, RIMS2, LMTK2, GPR137B, NDRG4, TMEM221, LHFPL3, MADD, SH3GL2, CRY2, PSD, EIF4E1B, FAIM2, RYR2, MYL4, KCNA1, GPR152, CDKL2, ELOVL4, REEP6, RHO, RETREG3, GRIA3, RAX2, TMEM237,
CAMK2B, ATP1A3, BICDL1, KCNV2, SLC25A4, KLHL11, PLCH2, TUB, GRTP1, GPRASP1, LAMP5, G6PC2, DOC2B, GLB1L2, NAP1L2, CASZ1, ARSG, NXNL1, USP2, TACR3, SNCB, FAM169A, HS6ST1, BBS12, CDC42EP4,
KCNH2, MTMR7, BHLHE23, SIK2, CACNA1F, FRY, PTPRN2, DISC1, RASSF2, BBS7, SNPH, GAD2, VSTM2A, ZFR2, AIPL1, FABP12, RRH, GABRG3, ABCA4, MBNL2, PHLPP2, CYTH1, AANAT, TCEAL6, EZH1,
ZPBP, SLC34A1, SERPINI1, AKAP11, PGBD5, PPM1H, MAP7D2, KCNJ9, CNNM4, PPIP5K1, CCDC177, CFAP47, RP11-403I13.4, WDR20, AP3M2, OPN1SW, SGIP1, GNAT2, SLC22A17, FAM78A, PKP1, PCP2, RASGRF1, CAMK2G, DNAH7,
GNB1, GUCY1A1, CHRNA2, CASKIN1, SPEF1, BCL2L2, SPTBN5, TCERG1L, TTC3P1, AQP4, FAM107A, CPLX3, RP11-96L14.7, FSCN2, DTNBP1, NECAP1, CLUL1, GUCA1B, ARHGEF9, CALB2, SNAP91, CKB, SHROOM2, NDRG2, PANK4
